Transcription factor: JUN (Jun proto-oncogene, AP-1 transcription factor subunit)
Species: Homo sapiens
Database: ChEA3 tissue library, circulatory
Content: genes co-expressed with the factor in samples of this tissue

Co-expressed genes (300):
ZFP91-CNTF RP11-12A2.1 CCL4L2 FTLP17 MMP9 ATP5MGP7 PILRA AIF1 IER5 CALHM6 HSPE1P4 HSPA6 CD3D ICAM4 KLRB1 OTOA RHCG NRBF2P3 NACA3P CDKN2AIP APOC1 FOS NFKBIA STX11 CH17-8C20.5
NAPSB PSMC1P5 CD8B SIGLEC7 GADD45B XCL2 BCL2A1 HLA-DMA FBP1 TYROBP CCL5 FOLR2 LCK GMFG CCL3 MOGAT1 FCER1G RP11-435P24.2 RP11-101E19.8 GCHFR CCL4 XCL1 CD300LB NKG7 MTLN
RP11-465B22.3 NCF4 CRYBB1 GAP43 HLA-DPB1 FTLP5 CTD-2370N5.3 COX17P1 HSPE1P3 GZMB CD58 AC006978.6 C1DP1 RP11-422P24.9 PMAIP1 TIMM8BP2 RP11-251G23.2 TMEM26 TRAF1 CD8A RPS23P8 CXCL2 RP11-157G21.2 CD83 RP11-142L4.2
DNAJB1 PPP1R15A TRAT1 LYSET AQP3 ZNF267 RPL5P28 NFKBIE CCDC152 MTND1P23 TRBC1 TNFSF14 IGHVII-30-43 RP11-368J21.3 C1QA CA2 CCR5 AC092933.4 CCL3L3 B2M HSPA1A NDUFB2 CCL20 GPR132 IL18RAP
HCAR3 KLF10 LAMTOR5 DCSTAMP GLRX2 FOSB CTB-63M22.1 CD48 RP11-283C24.2 HCAR2 SLAMF1 FCGR1BP RSRC2 FTLP8 CWC25 TESK2 CHURC1-FNTB GNLY EGR1 FCGR1A CCDC110 NR4A2 LY86 DEF6 GPR183
RP11-756A22.7 FTLP14 FBXW10 AK6 SERPINA2 TRAC ACOD1 AC008074.1 CCRL2 IER2 RPL3P4 RGS2 HES1 H3-3B GCNA GPR65 AIM2 CD96 CHIC2 AURKC HEY1 FTLP2 DPM3 IL10 SLAMF7
UQCR10 COXFA4L3 APOBEC3G CD52 AC007390.4 COX17 ZFP36 HLA-DRB1 PNRC2P1 MTCO2P2 ARC CXCL3 TREM2 MAP3K8 KLF4 HLA-DRB3 CIMAP1B ST20 BIRC3 RP11-96L14.7 JAML FTLP15 RP11-34P1.2 VCPKMT MRPS18C
ARMCX7P THEMIS CARD16 RAMAC CD2 JUNB ATP5PF COX6A1 MAP1LC3B2 SELENOK EAF2 SDS HCST HLA-DQB1 PLEK EMC4 HSPE1P14 IL23A AC006042.8 ATF3 CTD-2027G2.1 ID2 RPS27P27 SEMA4A CALM1P2
OTUB2 CTD-3105H18.5 CST7 DUSP1 CTD-3066C23.1 MTCO1P40 CAGE1 TRIB1 KLF6 HLA-DRB5 SEC14L4 PTPRCAP RP11-457M11.6 CTSS PLAUR PKD2L1 HIGD1B RNF113A CIDECP1 RP11-686D22.10 SERPINB11 IFITM2 RPS15AP17 ITGB2 GADD45G
ZNF830 MS4A6A RP11-40C6.2 KRTAP3-2 YTHDC1 DUSP10 SPP1 RP11-74C1.2 RP11-76H14.2 SLC7A5P1 PVRIG TMEM70 AC109638.1 CLLU1-AS1 SLC4A10 GAPT GPR42 SLIRP TXN TRAV6 ATP6V0D2 IGFLR1 PYHIN1 LTA HMGB1P3
ATP5F1EP2 RP11-561B11.1 CCL3L1 SERF2 IGSF6 CLEC12A TRBC2 RPL36AL ZRSR2 ELOCP33 RP11-294J22.5 UNCX RPLP1P11 HLA-DRB7 ADRB2 ZNHIT1P1 TXNP3 LYSMD2 TIFA NCF1B AL353662.1 RP11-361A23.2 CD300LF MFSD2A TTLL10
RPS2P1 DPYS SELENOS CCL18 LY96 ALOX5 TSSC2 TEX14 RP11-739N20.3 ATP5MK ZNF394 CXCR6 EIF4A3 PTPN22 ATP6V1G1 APOE AL691477.1 SLC25A53 HMGB1P21 NDUFB10P1 GZMA UQCR11 OSM RPS18P9 FTL
